# enamel

Organism: Mus musculus
Source: Alliance of Genome Resources curated wild-type expression
Aspect: anatomical structure

Genes expressed here (13):
- Amelx (amelogenin, X-linked): (TS28, immunohistochemistry) PMID:9074935; (TS28, immunohistochemistry) PMID:9199671; 1 more
- Dspp (dentin sialophosphoprotein): (TS28, immunohistochemistry) PMID:19001636
- Fhl2 (four and a half LIM domains 2): (TS27, immunohistochemistry) PMID:22461197; (TS28, immunohistochemistry) PMID:22461197
- Gnrh1 (gonadotropin releasing hormone 1): (TS28, immunohistochemistry) PMID:17948256
- Lin28a (lin-28 homolog A): (TS28, immunohistochemistry) PMID:28683410; (TS27, immunohistochemistry) PMID:28683410
- Lin28b (lin-28 homolog B): (TS27, immunohistochemistry) PMID:28683410; (TS28, immunohistochemistry) PMID:28683410
- Nell1 (NEL-like 1): (TS28, immunohistochemistry) PMID:23264108; (TS27, immunohistochemistry) PMID:23264108
- Omd (osteomodulin): (TS28, immunohistochemistry) PMID:22355375
- Pde11a (phosphodiesterase 11A): (TS28, immunohistochemistry) PMID:33127481
- Phospho1 (phosphatase, orphan 1): (TS28, immunohistochemistry) PMID:23694930
- Ptn (pleiotrophin): (TS28, immunohistochemistry) PMID:22382872
- Tuft1 (tuftelin 1): (TS28, immunohistochemistry) PMID:9199671; (TS28, immunohistochemistry) PMID:9074935; 3 more
- Vcan (versican): (TS28, immunohistochemistry) PMID:31034318

Identifier: EMAPA:35303
Parent terms: part of enamel organ
